Gene list: Spinal nucleus of the trigeminal, oral part
Species: Mus musculus (genes given as human orthologs)
Database: Harmonizome dataset Allen Brain Atlas Adult Mouse Brain Tissue Gene Expression Profiles
Set type: tissue
Association: gene-tissue associations by differential expression of gene across tissues
Measurement: gene expression by in situ hybridization

High expression (665):
CFAP53, PGLS, BRICD5, KCNQ4, LMNTD2, RRP36, GLRX, HDX, SYT3, CEP290, TRADD, BEST2, MRPL16, FBLN7, GALK2, PIGH, TAF6L, PRCP, PCDHGB5, FCHSD2, TMEM238, SKA2, FERMT3, ZMYM1, EP400,
UBE2C, ECI2, HMGXB4, ZNF212, G6PC2, MSANTD1, TMEM216, ULK1, AP1M1, RABGEF1, PHOSPHO1, SAXO6, TGFBRAP1, CYB5R2, IREB2, OSBPL6, MRPL37, ANKRD16, ASCL2, SPICE1, TLR7, TLX1, HSPB2, ANKH, EEFSEC,
TRAPPC3, GJB5, EAF1, LSG1, FLYWCH1, POC5, JMY, CPM, FRAT2, NR1I3, EIF1AD, TSEN15, GARIN2, CCT7, ABCC10, LYSMD2, BLVRA, C2CD3, MYDGF, PLCD4, NAALAD2, NUP54, GSC, NOL9, STAR,
HSCB, SLC9A7, PTCD3, COQ6, C6orf47, CST9L, TTI2, TSC22D2, CFAP96, ARMC6, ZMAT1, SKP1, SUN5, RFTN2, P2RY2, BCL7B, GEMIN7, KLF8, NIT1, SPRTN, SIGLEC1, MTAP, ASXL2, TANGO2, HCCS,
WDR72, AOC2, DHX38, MTA3, MISP, COPS9, HERC2, PMS2, PI4K2A, M6PR, SLC38A9, TEKT5, INTS2, CSAD, PRPF6, RRN3, S100A3, ADCY4, RHOBTB1, PAQR9, PFN3, APEX1, SI, SPR, GLUD1,
GEN1, EMID1, TRPM2, CCDC85B, PGS1, PPP2R5E, HAPLN1, PPL, MYH4, TNK2, MAFB, ENTPD7, TREX2, XPO4, ATP6V1B1, BPIFC, BCO1, MMS22L, FBXL15, MTRES1, MRPS12, EIF3A, BFAR, UFM1, NACC2,
PUS7L, MTREX, CDKN2AIP, SACK1E, CPVL, ZSWIM8, FBXO40, ARHGEF6, RTP1, SCRT1, NEK4, LRIG2, CENPU, HGSNAT, THBS2, GTPBP3, EPC2, KHK, CTSB, SEC14L4, LRP3, C1orf159, CGNL1, ERI2, MED20,
EVI2A, B3GALT5, RIBC2, RBM12, HABP4, PSMG1, NOM1, CGRRF1, BACE1, RNASEH2A, SNRNP25, ASAH2, SLC9A1, HBP1, C1orf216, RUVBL1, EIF4E, CLMB, CNTNAP1, SERPINE1, GPR39, NCK1, ELP5, LRP12, CAMKMT,
RBAK, REEP4, ECSCR, KCTD15, ZNF654, SDF2, ZNF646, ZZZ3, CYB5B, ANKRD13C, KAZALD1, TTLL1, ELMOD3, PEX14, KIF3B, TERF2IP, TEX30, ZNF511, LMOD2, MRPL45, PHOX2B, ADAMTSL3, RNASE6, LMAN2, NAP1L2,
TAL2, MAPK6, KRT26, RNF208, TMEM242, C2CD2, ZCWPW2, KCNA1, PLD1, TBCB, CCDC102A, DIS3, PPIG, KLHL40, C5orf47, EML4, ARIH2, IVD, BRCC3, PRPS2, TPRA1, VSNL1, NOP14, SPTA1, LOC100129361,
FAM120B, ZC3HC1, HNRNPH2, TSLIG3C, HAUS3, TRIM71, PSTK, CHAT, RNF157, MEGF11, HAPSTR1, POLRMT, PTCD2, MAP7D2, TLE5, UBE2V1, ITGA9, FCAMR, PTGER4, THNSL1, SLC9A8, DMAP1, UTP6, SIGMAR1, OSCP1,
SVIP, LAMTOR4, SAMD4A, RPS18, MRPS2, MRM1, ESYT1, TTC23, C9orf50, CALHM4, N4BP2, EYA4, ACTBL2, RECQL, SNRPD1, ITGA2, MRTO4, SPIRE2, POMT1, C3orf62, B4GALNT3, IQCF5, TNFRSF13B, TMEM207, SIMC1,
MUC5B, COX11, COASY, UGT2A3, DPP9, C19orf25, CRACR2B, RNF8, GPN1, HAPLN4, MRPL47, GATA3, SARM1, BNIP3, FAF1, USP25, AARS1, SSTR5, PARVA, LGI2, CWF19L2, PAQR4, GSR, CCSER2, BAZ2A,
GBGT1, LIN28A, ACTB, ASB13, SMYD4, CITED1, ZC3H12C, CAPZB, TMEM213, TTC33, MED4, SF3B4, TMEM132C, SLC25A33, BET1L, CELSR2, MUCL3, NFS1, SSTR3, KLHL6, WDTC1, POLD3, GPR18, DMRT3, PAX8,
CMPK2, DDA1, GALR3, EPS8L1, ITGB1BP2, TMEM245, CCT8L2, NCAPH2, TRNAU1AP, CD109, CDC42BPG, LMTK1, TICRR, GGH, GPANK1, RARRES1, WNK1, ABCA5, LITAF, ITGB3BP, CLTA, F10, CARD9, PTHLH, CSNK1D,
SEPTIN14, MAPKAPK5, MGAT3, NARS1, AKT1, HSDL1, SLC45A4, C2orf76, RHBDD3, SYNCRIP, CSNK2B, DOK7, H2AZ1, MTHFD1L, ATP5MF, SLAIN1, PRRT3, GHITM, PIGO, SOX9, ZNF502, MYADML2, PDE6D, VPS41, CHCHD7,
NCOA7, SLC60A2, RNASEH2B, ABTB1, SMS, GDPGP1, NDUFB3, AMOTL2, CHD6, SHARPIN, RSAD1, MUM1, NAA10, COQ10A, SALL2, PCSK7, NDUFV1, FGF12, SARNP, ARHGAP9, CITED2, CDX4, EXO5, SOWAHD, ITFG1,
MIEN1, PRDX1, FIRRM, TOMM34, WDR59, SURF2, MCEE, GLIS2, ORC5, THEM6, MFSD8, DQX1, TMEM86B, TNFSF13B, GARS1, TMEM102, ACO2, RANBP3, PFN2, ZFYVE9, ERICH1, PEX5L, SSRP1, GIMAP1-GIMAP5, S1PR2,
ZBBX, FBN2, UVRAG, DDX56, NOP53, PRMT9, FGFR4, INA, NDUFS6, MEFV, KCNJ10, MRPL46, UFD1, ITPKC, C5AR1, PEDS1, PHF6, NUTF2, OTOP2, CSTPP1, UEVLD, TRABD, RPL7A, CCR7, DAXX,
NSD1, BACC1, FNTA, COPA, RAB38, ARL1, RAD1, MRPL20, CLEC11A, P2RX6, PIP4K2A, VTA1, SNRNP48, PACRG, NUAK1, ASPNAT, STOML2, KCNC3, AP4E1, TGM1, ODAD3, TNS4, OR11A1, EDEM3, URGCP,
MBD1, DPP8, SNIP1, MEI1, TRIM2, FAHD1, HMOX2, DOK4, DFFA, PSTPIP2, ACBD6, WDR7, CBX4, ERCC3, FAM174C, DIPK1B, THOC1, RNF216, TSGA10IP, TDP2, STX8, WNT11, URB1, DIS3L, STIP1,
HIP1, GPR68, KIF3A, ARID1A, UBE2F, NOL12, DLAT, RNASE11, MAEA, ARFGEF2, DYNC1I1, PLGRKT, XAF1, NHP2, TFAP2A, TRIM68, TMEM71, KCTD10, KIF5B, DOK3, AP5Z1, MEP1B, PELI3, LRRC61, ORAI3,
TRAF3IP3, GANC, APOL2, CAPN2, MAIP1, ZNF454, ESRP2, TIFAB, RPS6KB1, TRMT10B, ADPRHL1, TNMD, NOP10, OCSTAMP, ABCB9, ATXN2, BCAS1, MPC1, E2F2, MAP3K9, QDPR, CTNNAL1, HARS1, TSPYL4, TMEM25,
RAMAC, PLPP4, CHPF2, FAIM2, ZDHHC3, COLEC10, KCNJ13, FBXO16, GPT, SMCR8, DRC3, CLASP2, CRIPT, CMC1, DTNB, ACSL6, NDUFA12, HTRA4, KRT13, SCO1, WDFY3, PC, PRPF8, SERPINB1, FITM2,
THG1L, TSPAN32, NFASC, CTIF, CTR9, SELENOT, SCAMP1, LOC101928761, USP42, AP4B1, PFDN1, IFT88, PEMT, DCP2, FAM171A2, PGAP4, KPNA1, CTSE, RTN2, DDX49, GPX4, SPRYD7, ANGEL1, GP6, CLGN,
INTS6L, DPF2, ABCF2, PIGZ, TBC1D2, TNFAIP8, EBAG9, EIF5A2, BCKDHB, DDX51, ATP5MG, EIF1AY, DNAJC21, BRS3, MPPE1, BCAT1, MIPOL1, TMEM50B, APOBEC3B, PGAP6, CENPL, KANK4, CACNG2, SLC6A4, UCKL1,
GPCPD1, CAMK2G, CHAC2, PRCC, UBLCP1, TENT5D, ORC1, GMPPA, FKBP14, CAB39, SENP5, POM121L2, SNPH, UQCRHL, SCN4B

Low expression (598):
KLRB1, IFNE, TLCD2, TNFSF4, TDP1, STOML3, CBY1, CDC42EP4, FANCD2OS, BPIFB2, CASP2, SUCLG2, OPN3, SESTD1, RGL3, CSTA, FAM181B, TMEM179B, TMEM200A, FBXW4, OR56A4, CIMIP2B, SAP30BP, BEX4, GLDC,
ALOX12, RGS8, NOS3, POU5F1, LCN6, MAJIN, SLC66A2, LURAP1, TMEM95, PCCA, ZNF790, PHYH, CYP17A1, NPAS2, MMP16, SLC1A7, ADARB2, FERRY3, SIM1, NADK, ADAM10, ALPK3, VWA3A, CPNE5, DUSP2,
FXYD1, DMBT1, HSPA12B, FEM1B, HOXB1, MAPK4, SSR4, CUL4B, PCDHGA6, TOLLIP, ID2, COL18A1, CIMIP6, COMMD2, CBLL1, ACKR2, FADS2, FOXP4, CARD6, COL9A3, SYNPO, KLHDC8B, DAPP1, RD3, RFX2,
CDH11, CXorf66, OTOG, OR10A2, GTF3A, C6orf15, HDDC3, AK7, TSSC4, C4orf36, FAM217A, ABCB4, GUCY1B1, FAM76A, RREB1, CWC22, CCDC134, TRMT9B, TMEM38A, ALG10, GNAI2, C12orf56, SLC2A13, UGT2A2, LDHA,
SLC25A44, FER, SYT9, PRPH2, RSPH3, LCN10, IGSF8, PNKP, TPD52, SPEF1, CCND1, HYAL4, EBI3, PPIC, FLRT1, FOSB, PHF2, SFXN3, FAM81B, MTCH1, E2F7, ESYT2, DNASE1, EPOR, LTBR,
CELSR1, DMRTA1, PPP1R10, SRSF9, DRD1, FBXL16, IL20RA, MCFD2, ZDHHC23, LRRC8D, REM1, GABRD, C10orf53, CPSF6, ZW10, COL25A1, C12orf57, SHISA2, TNR, ZER1, PPRC1, HNF4G, ARPC3, SRSF2, RHBDL1,
CGREF1, DXO, C11orf91, ANKS3, KAT8, NELL2, FAM117B, NAGLU, ABHD14A, OPN4, SNAP29, AQR, SDK2, DNAH2, CXADR, BBS1, ZNF25, PEA15, RAI14, TLN1, TAAR9, ERCC1, NFKBIL1, LINGO2, NHERF4,
GSTM1, DNAI3, PROX1, DNAL4, TNFAIP2, TNFSF8, GARIN5B, LAX1, SPN, TFAP2D, PPIE, CACNB3, CAMKK2, EHD2, RPL30, KHSRP, KLF6, APOA5, C7, CDH9, PASK, MTA1, PHF13, NBEA, FZD4,
PGRMC2, ENC1, RAB1A, BRIP1, SCN7A, PTPRN2, NR2C2, BTG1, SLC35F1, CLDN23, BCAR3, CCDC169-SOHLH2, MYO1B, DBT, LAMP3, TBXT, GRIK5, ZNF286A, IGSF1, AUTS2, C1orf146, FANCL, DAO, FBXO17, AVL9,
TMEM151A, NT5DC3, PKN2, AMT, FCGR2B, PDYN, CCDC180, DCDC1, H2BW2, FKRP, MON1B, OSGEP, SLC30A1, GNRH1, CLEC4G, RMDN3, C10orf71, TAF6, PCDHGA2, LRRN2, PEX26, FOS, ZMYND8, ADGB, CLRN1,
CCDC71L, TSPAN31, TSPOAP1, NACC1, NPRL3, MBD4, PTK2B, RCVRN, GAS2L1, ZDHHC7, KPRP, TMEM220, CCDC178, STK32B, KAT14, DRC1, RRAS2, MSX1, MDM4, CACNA1D, RDH10, ARSJ, BSX, TMEM64, GPR179,
NDUFA7, ZNF3, CELF5, KRABD3, SLC25A38, ZFP36L2, XKR5, FAM107A, SLIT3, TOE1, PMEPA1, RCOR2, NRARP, ZDHHC11, SH3BGRL3, GSX1, VPS33A, UBE2Z, RXRG, TAF1, CNTNAP3, TMEM236, RPP25, EEF1B2, CWH43,
ZFP36, FFAR3, STX5, PLEKHM3, THEMIS, SERPINB7, GRIA1, CRYM, EDC4, ADAM30, BNIP5, GADD45G, TRUB1, MORN1, TREM1, ACTN1, COPZ2, ANKRD1, ENOPH1, TMA7, CFAP44, PSME3IP1, ESF1, CCDC17, INS,
TENT2, NIN, SEMA6C, SEC61B, C16orf96, TSPYL1, PPP1R2, SURF6, SYN2, SOX12, GLCE, DMAC1, SULF2, ANKRD44, LRRC38, TXN2, MARCHF10, NAGS, PBXIP1, TMED9, PTPRU, ACOX1, GPR160, HCAR1, LOC100129924,
TAS2R16, OR4M1, NFYA, VRTN, TET2, IFT27, GPR142, CHMP2A, TBX3, TGS1, NLRP6, RTL4, PTPN4, VLDLR, LRRC15, LHFPL1, CFAP95, COL8A1, MINDY1, BCL9, RMDN1, EGR3, RCN1, ADAMTS8, SLC22A15,
AMIGO2, DCTN4, NOD2, RFC5, RNF215, GALNT16, MAGT1, FYB1, SHISA9, GPR153, LIMD1, SGSM2, TRMT1, SRP68, QPRT, ADGRF1, TNFSF18, SHC2, CDK5RAP3, RAB11FIP3, SFRP4, MBD6, ZBTB5, EPS15, PRR14,
C14orf119, TMEM229A, HOXA9, DBN1, NEURL4, IGF2R, USP28, MYO3B, STX11, SNAI1, IL17RA, KRT17, HGH1, MRPL1, SEMA3G, ZNF641, PLCZ1, HIPK2, IP6K2, PLEKHM1, SLC1A3, FAM227A, LTBP1, KCTD21, STK38,
FXR1, NT5C2, POPDC1, POU5F2, TBC1D1, HELZ, MPZL3, CEBPE, SLC1A5, SAMD12, MYOD1, CYYR1, TIPE1, SMOX, LRRC3B, KLK7, RANBP1, P2RX2, RNASE9, CFAP251, SMPD1, KRT40, RAVER1, MZF1, CASZ1,
GTF3C4, GRM1, RAMP2, MOV10L1, DCTN3, KCTD19, SLC39A6, C5orf34, SLCO1A2, MED13, KCNA4, C1orf21, RBM34, SEC31B, ARRDC5, ENGASE, CHAC1, LOC101929327, FKBP5, SLC13A4, CA12, ANKRD6, PRG2, SYT8, TMEM109,
PAMR1, NFIX, CADM2, PRRC1, LYSET, CXorf65, COPZ1, SLC35D1, PHC1, CCDC27, SLC44A5, SERGEF, ITGA1, C1QTNF4, DEFB116, FMNL3, MPV17, ITCH, PCGF1, TNC, C1QTNF6, ADGRA1, HIPK1, CCDC90B, KCNG3,
SLC16A7, ZFP36L1, CYC1, SRD5A1, RNF186, ANKRD52, SLC5A12, CELF4, PPP1R11, ABL2, RPL27A, KYNU, TPH2, CASP7, DDX19A, FBXL7, RELN, TCFL5, HPCAL4, AKT2, MAP3K2, HRH3, PTPN1, MED17, NNAT,
SRSF3, CDCA4, WIZ, STAU2, CXCR4, GARIN1B, PKP4, RHOC, ARL6IP5, BUB3, ADCY6, IRF7, CCDC138, GRIK3, UXT, CLP1, CCDC18, PPP1R18, ACVR1C, ANKS1B, SLCO2A1, SLFNL1, SCN3B, TLR1, ZNF865,
CATSPERG, CRMP1, ANG, CPNE7, TTLL6, PITX3, ZIC5, ARFGAP2, TGIF2LX, TMEM176B, ANKRD28, GORASP2, COL8A2, RAB3GAP2, HEY1, NLRC5, C1orf50, ZSCAN26, JPH4, GNG12, MLIP, POLR1G, IYD, GJB4, LCN12,
XRN2, CRYZL1, RRP15, FLRT3, GSAP, OR5A1, CFAP91, SAYSD1, NGRN, SH3RF1, SLC25A23, RNPEP, RGL1, UAP1L1, ZNF428, OCLN, GJA5, ZFAND3, TRIOBP, CCDC97, DNAJC6, SLC35A1, TGFB1
